Organism: Homo sapiens
Source: Enrichr library PFOCR Pathways 2023
Set type: genes read from a pathway figure of a published paper
Resource: https://pfocr.wikipathways.org/

Genes (9):
TCF4, SRC, NGF, MMP9, MMP2, JUN, TWIST1, LEF1, KIDINS220

Gene list: PMC6115613 F4
Study: PMC6115613
